cytosolic ribosome assembly
Arabidopsis thaliana, Gene Ontology annotations

The aggregation, arrangement and bonding together of the large and small ribosomal subunits into a functional cytosolic ribosome. Distinct stages of this process take place first in the nucleolus, then in the nucleus and finally in the cytosol.

Identifier: GO:0042256
Synonyms: mature ribosome assembly
Parent terms: is a ribosome assembly
Aspect: biological process
Evidence codes: IBA biological aspect of ancestor; IEA electronic annotation

Genes annotated directly (4):
- eIF6A (Translation initiation factor IF6): involved in, IEA
- AT3G22980 (Ribosomal protein S5/Elongation factor G/III/V family protein): involved in, IBA; IEA
- AT1G43860 (sequence-specific DNA binding transcription factor): involved in, IEA
- eIF6B (Translation initiation factor IF6): involved in, IEA
